Organism: Gallus gallus
Source: Gene Ontology annotations
Aspect: biological process
Evidence codes: IEA electronic annotation

Genes annotated directly (1):
- CDT1 (chromatin licensing and DNA replication factor 1): involved in, IEA

Further genes annotated to more specific terms (1):
MAPK13

GO term: response to sorbitol
Any process that results in a change in state or activity of a cell or an organism (in terms of movement, secretion, enzyme production, gene expression, etc.) as a result of a sorbitol stimulus.
Identifier: GO:0072708
Synonyms: response to glucitol
Parent terms: is a response to carbohydrate
Child terms with annotated genes: cellular response to sorbitol (1)
